# Grin1

Organism: Mus musculus
Source: miEAA, miRTarBase mature

microRNAs (4):
- mmu-miR-15a-5p
- mmu-miR-204-5p
- mmu-miR-24-3p
- mmu-miR-34b-5p
